TG(20:2n6/16:0/22:5(7Z,10Z,13Z,16Z,19Z))
Homo sapiens, Harmonizome dataset HMDB Metabolites of Enzymes

Link: http://www.hmdb.ca/metabolites/HMDB53300
Set type: metabolite
Association: protein-metabolite associations by manual literature curation
Measurement: association by literature curation

Genes (34):
APOE, P4HB, SLC27A1, CEL, PLB1, APOB, LIPE, CPT2, PNLIP, CETP, LIPA, APOA1, DGAT2, MOGAT1, LIPF, MOGAT3, MTTP, PNLIPRP2, LIPG, LIPC, APOC3, APOA4, CD36, LPL, CPT1A,
PNPLA3, APOA5, DGAT1, MGLL, MOGAT2, PNPLA4, PNLIPRP1, CPT1B, CES1
